# positive regulation of fibroblast growth factor production (GO:0090271)

Organism: Rattus norvegicus
Source: miEAA, GO Annotations indirect mature

microRNAs (1):
- rno-miR-133a-5p
